POLR2AphosphoS5 H1-hESC hg19
Homo sapiens, Enrichr library ENCODE TF ChIP-seq 2015

Set type: target genes near binding peaks of a transcription factor in ChIP experiments
Resource: http://genome.ucsc.edu/ENCODE/downloads.html

Genes (1347):
WDR31 NFATC2IP CCDC43 P2RY1 HECA FKBP1B KDR RPSA2 SPCS2 BUB1 PES1 SMIM11 R3HCC1 RUSF1 LOC100652739 DISP1 BCL7A C12orf56 ADRA2A ANKRD11 ZNF233 POLA2 RBM45 CHPF2 SLC24A3
CAT ZNF707 RBM17 ZNF664 ZNF664-FAM101A SLC50A1 RBM38 EMC2 KRTCAP2 TET1 SLC29A3 RGPD5 SLC30A5 ZNF674 SDHC KLHL26 CNNM4 ZBTB48 SYT10 RMND5A PI4KAP2 B3GNT2 RTL8C CDC73 EIF3L VAMP4
BCAT2 LOC440356 TUBG1 FLT1 CIRSR LRRC59 NME6 ZMYM1 FAM8A1 HTRA3 SNORD116-15 ELOVL6 MPLKIP JPX NDUFB6 PPIH CCDC80 RPF2 DYNLT3 FPGT DENND4B THOC2 TAMM41 NANOS1 PTPRCAP
PPM1B SART1 PKN3 CRIP3 CASC2 ZNF483 UGGT1 UQCRQ SEMA6A LOC151009 OCIAD2 TENT4B CEP44 ADHFE1 MYO1D ANKRD26 ATG4C ZNF525 DHRS13 JMJD4 EIF2B2 C3orf62 PLA2G3 GDPD1 ENTR1
TIMM22 MBD6 COMMD1 MAP1S DDA1 ZSWIM6 POLR2K CDC25C S1PR3 BCL2L2 TRIOBP MEGF8 REPS1 CDK5RAP1 RAB33B LOC253039 FZD2 DLX3 KLF5 KARS1 BCKDHA ADAMTS5 ZNF771 UBXN2A SKIL
LIG1 SNN INPP5F ARMCX2 BNIP3L GNPDA2 TEX30 NGDN LOC100289561 RNF166 DUSP5 MCAT KCNK5 COL4A1 PPP4R2 ENDOD1 PPP6C IWS1 NXF1 LOC100130691 WNK4 CRK SPAG1 EIF4EBP2 SYNM
DLL4 EPHA4 TMEM126A RAB32 MIR1538 RAB18 GTF2H2 LOC100130155 SNORA61 TTPAL TAF13 SAMM50 SELENOT IER5L CCDC71 LIG4 LOC100505826 STXBP2 RAB12 CALM1 CZIB EIF2AK2 NOC4L DDX10 TPK1
LOC285375 ABT1 IL4I1 RIBC2 PSPC1 WBP11 PWP2 CLTA NMD3 TRO ZNF397 DCUN1D1 PHOSPHO2-KLHL23 FAM161B ZNF620 HIGD2B PEX19 RAB35 ADAR RIT1 MTFR2 NEDD1 MIR484 PGS1 VMA12
MKNK2 SGO1 SYCE2 LTN1 SMIM8 COMMD4 TMEM60 MRM1 RAD51 SRSF11 PLEKHB1 RNF149 KLHL4 KAT2A LINC01549 BTBD3 ZNF491 MMP17 SPATA13 DYNLT2B GPAM PSMD11 SASS6 PRIM2 DAPK1
LINC00472 ZNF784 NBEA LRRC4C ZNF559-ZNF177 EP400 ADCK5 SLC5A6 PIKFYVE GATC SEC16A BAMBI KDM7A PGPEP1 SPIN3 BBS4 MLF1 RRS1 FAAP24 MXI1 DUT RPS6KB2 ZCRB1 PATJ EML1
FAIM ZMAT3 SLC27A2 INPP5K MRPL22 KDELR1 QRSL1 ERAL1 GLB1 USP21 PDCD5 SNORD116-25 SYNGAP1 YBEY SEMA3C CPSF3 U2AF1 TIGD7 SKP2 TACC3 MDM4 PSMC1 ANAPC2 CCDC61 UBXN10
GOLT1B UPF1 ACAD10 FARSA FAM204A SBF2 CILK1 RET TAB1 PTPN9 SP1 GADD45G MED15 FAM27B VPS13B TRMT2A FBF1 NEU3 FYRD1 FBXO46 SNORD53 CFAP44 TMEM138 GGCT UBE2V1
HP1BP3 MYCBP2 MOCS3 ZNF582 CDIP1 FXYD5 LOC100506866 AMACR GNPAT ANKRD31 WIPI2 HDIP1 LDHC RFXAP RAP2A NOSIP NEK2 ANKS6 FLJ39080 FSAF1 DNAJC14 COX7B CDC42SE1 ZNF614 TACO1
PELI2 ZNF296 RFC2 MRPL9 FDX2 TEDC1 ARMC9 PTTG1 SLC68A1 TATDN3 LOC100505648 CALB2 PI4K2B LOC100505687 MIR4707 ZNF823 RNF41 GPR19 EIF3I ANAPC11 PIP4K2B NHERF1 SPATA7 MED6 RSPH10B2
CNTNAP3 UVRAG SLC4A8 AMDHD2 MCMBP B3GALT5-AS1 APLF TATDN1 ATP6V1G2 KAT6B ARHGDIA MTERF4 LOC254100 POLR2C SCD OLFML2B DNAJB6 MED26 ZNF256 MON2 MSH4 PEAK1 TAPT1-AS1 SOX3 WFDC3
UTP3 ABCC6 DIMT1 LYRM7 TIMP2 STIL TOR1B TCN2 DZIP1L SPTAN1 TRIM11 ZNF408 TMEM161A ADPRS SBK1 SAR1B VWA8 LRRC40 ZDHHC4 PCOTH CYRIB RSPH10B ORMDL1 SNORA84 PPP2R5A
MCU CLPX GAN LOC645752 ZSWIM1 RGPD4 UBXN7 RHOT2 SCAND3 SACM1L MIIP CRISPLD2 ZNF445 ST6GALNAC6 LOC730101 GRHPR IBA57 HES1 NPPC HNRNPUL1 DRG1 DDHD2 GLE1 MATCAP2 CFAP251
EPHB3 PFDN4 TRAPPC12 ZNF16 RPS6KB1 CCDC127 ZNF251 ANKRD20A5P KLHDC4 CHD2 ZNF75A FAM227B ZC3H7B LONP2 RAB39A NCOA2 ZNF808 ABCC6P2 WDR24 SLC37A3 LZTS3 RASL10B ST13 CDADC1 TUBGCP5
LOC100507501 DLGAP1 GRM3 CHTOP PPP2R5D RNF185 NUFIP2 CLDN1 COA3 ACP6 METTL5 FGF7P6 MTMR9 YAE1 GPX8 BASP1 UBXN1 EPHB1 SLC34A2 MCM2 ZNF586 WDR70 SUSD2 FASTKD5 SYN2
TDG FSD1L NCSTN ZNF629 SERPINB1 IL17C ARFGAP1 MPV17L SNORD116-28 CEP97 MRPS24 EDEM1 AVEN C1orf35 MTCL3 IBTK PCP4L1 LENG9 COG8 SLX4IP INTS5 SLFN5 ZNF684 GIN1 ZNRD2
TMEM203 NDUFB11 NAA25 ACTR6 COX16 TUSC2 ZNF346 LOC100132215 ATP8B5P SCYL3 CDC40 ZNF252P-AS1 ADRM1 NFKB1 PLPBP PEX14 LOC286467 ZNF692 EYA3 COA4 SFRP1 TMEM14B CLUHP3 AIRIM CMC1
COASY PIP4K2C RNF43 TRIAP1 MTERF1 KRT18 AIFM1 FER1L5 MIS18A PSMA2 HSF1 ACP2 PCDHB5 RRP1 HMGXB4 PEDS1 GABRE KDM4B C7orf25 DMRTA1 POTEF DPYSL3 TMEM18 LOC285074 DELE1
SMDT1 DPY19L4 DCP2 ARPC3 FBH1 XPO6 PSMA6 CNKSR2 LOC439994 WDCP TCF7L2 CCDC138 ETFA PSIP1 INTS14 MCPH1 NDUFAF7 PAK4 NKAIN1 MRPL15 BNIP3 FAM32A SLC35F6 LOC284385 TAOK1
WASHC5 NFKBIL1 TGFBR2 RYBP RABEPK KIF11 NUP85 SPAG9 TUBB4B UGGT2 TRAF7 APMAP RHOV GPRASP3 BEX4 IFT52 ZBTB49 HSD17B11 ZNF589 KCNMB4 ARSG ZNF593 HDLBP DAP LOC401588
ZNF398 LAMP1 ATG101 ELP3 LRRIQ3 FAM43A ZFP41 ZNF211 KRAS FBXO4 SNORD6 FAM229B COQ9 TMEM86A GTF2H2C TOMM70 INPP4A BCL2L2-PABPN1 ZNF484 TOR1AIP2 SKA1 PCDHGB6 CENPV LOC100507034 NEMP2
MED4 DRG2 CA11 ARL4D ZFAND3 ZMAT2 SFSWAP LOC100272228 LOC100131138 MYO5C GAS2L3 PCDH10 NR1H2 HDAC3 LOC100630923 SEPTIN11 PRUNE2 CTU1 TOMM22 FAM162A FNTA FASTKD4 LOC728392 RNF11 CUL4A
ADGRV1 LTA4H SNX9 SAP30 EXOSC5 ERF UGDH TRIM52 LIMA1 TSGA10IP OTUD6B ATP2B4 NCOA3 THYN1 TMEM123 NDOR1 ENGASE DMTF1 DPPA4 AHCYL2 CSNK1A1P1 B9D2 TRAFD1 SPSB1 MBD2
SLC9A3-OT1 AGPAT4 PEDS1-UBE2V1 DNTTIP1 GLOD4 VCPKMT DDX19A STEAP2 NOMO2 LSM7 ELOF1 RNMT GABARAP MTFR1L SOX2 PEX6 PRDM4 KIF5C UACA TRMT5 LOC728739 VPS33B PHAX TLE4 OTUD3
VASP ZDHHC7 GFER SPAG8 GTF2H2B ADAM19 BRAP WHRN SLC25A25 BRPF1 SNRNP27 TIAL1 SMIM26 CFAP95 CNKSR3 KLF13 NEK10 CCDC152 ZDHHC16 TBC1D8 SNTB2 EPHB2 KNL1 PEX3 KHSRP
ZNF488 SUDS3 ALDH1B1 INPP5A CCSER2 TRMT61B THAP6 FTSJ1 TTF1 TWNK FAM199X PDE6D NIPSNAP2 CKLF R3HCC1L CNOT11 NOAZFP NPTXR EEF1AKMT3 TFIP11 LOC100131564 SREBF2 MRPL28 VPS11 IKBKB
GALNT12 NAT9 TCEAL9 AMZ2P1 KIF5A QSOX2 PSMB6 ZFAND4 MAPK15 ATP10D ASAP1 NHLRC1 SDC2 WASH5P GNB1L MOGS EXTL1 ZIC2 U2AF2 AGO1 SUCO DAAM1 PCID2 RDM1 RUVBL1
RBM5 PKIG HAS3 BECN1 LRWD1 CABIN1 ADH5 MAP7D1 GLDC GEMIN8 MYBL1 ORC5 EIF2B3 RLF MECR LDHD SCRN3 STX18 RPP30 BPHL CKAP4 PPFIA1 UBE2I CBX4 ATP6V1C1
KEAP1 NOP14-AS1 APPL2 ZNF485 ATM LOC730102 MIX23 THAP9 DYNC1I2 MAML1 TXNRD1 ZIC3 AKAP1 NAALAD2 TJAP1 AREL1 RAD9B KHNYN SIVA1 RNF8 POLD3 SEC61G DLST YJU2B ARMH3
POLR3A ESYT2 ATP5PO GNPTG ADAM23 CIAPIN1 BACH2 ALDOC EFCAB10 SPOCK1 RAI14 ALKBH2 ZNF155 PI4K2A PTMS FCF1 ETS1 NRN1L CMTM7 FMNL2 IARS1 UBA2 MRTFA FGFR3 NHSL1
PAN3-AS1 PCM1 IGBP1 HLCS RELA NCAPD2 ACOX3 CIAO2B RBMS1 SLTM DGAT1 THADA DNAJC10 HAP1 UBE2A LRRFIP2 CLCN7 ZMAT4 TRIM21 C2CD4B CEP162 FLCN ZNF660 NUDT13 SPPL2B
POLA1 BIK CEBPA NOL12 LGALS8-AS1 NOL10 RESF1 MAX RAB7A NPHP1 XRRA1 PGBD1 GEMIN5 GOLGA6L5P ZNF610 NUP133 MFN1 BOD1 GLS SDF2 PHOSPHO2 ORC3 RND3 RAB43 CES2
SLC25A46 PHF14 CYP2U1 ZNF611 FBXO42 LOC100190986 ZSCAN21 ROCK2 LOC100499484 ARHGEF35 CAPN13 SEC23IP ARHGAP29 TOP3B VGF RGMB FASN CDK2AP1 SRP19 NDUFA3 PIK3R4 TPX2 SUPT5H FAM53B PIP4P1
RABL6 KANSL3 LOC400604 NPLOC4 ZNF48 KCND2 CA5B RTL6 TMEM267 LOC153469 SLC25A48 GNS LOC100507032 NDUFA5 HERC5 ADIPOR1 KBTBD4 HNRNPUL2-BSCL2 NR6A1 AGGF1 VPS39 ADPRM ME2 ELOA IFI30
WDR3 LARS2 MRPL21 PRMT9 CR2 EIF5B TRIT1 APOOL PHF20 FBXO34 AGFG1 NOM1 POLR2B EID2B LEMD2 NCAN LOC401397 UBE4A TNFSF9 LOC100506844 CSTF2 LOC100287765 FNDC3B UBE3D SLC67A2
NR4A3 PLEKHM3 TBC1D19 IGFBP4 LOC100128071 POGZ AHI1-DT URGCP-MRPS24 RPL39 SORBS1 MOCOS GNAI2 SLC12A7 ABTB2 SNRNP48 RUNX1T1 LYAR GUSBP2 PDS5A PARP11 ZFYVE26 TMEM250 CERS5 GMPPA SLIRP
FASTK HDAC4 ZFP1 ANKEF1 IRS4 THSD1P1 SHISA9 SMYD4 CHDH PCSK5 ROR1 SUMF2 FAM218A BEX2 SYNPO2 SAT1 PDP2 MAP2K3 MRPL35 FOXL2 RADX SLC2A8 SDHA ZNF235 SSNA1
ALAS1 ZNF773 VTA1 KLC1 UBE2E2 ITSN1 LOC284408 HORMAD2 ZCCHC24 SUN1 GRB14 RTTN NSMCE3 FGD4 SYN1 POMP ACAT1 SNORA44 PDIA4 CHSY1 DHDH BLTP2 VMA21 ARMH1 PHIP
YKT6 MRPS27 MPHOSPH10 DNM1L UBE2G2 BPGM ZNF502 SDCBP RBSN CDK2AP2 ZC3HAV1L PSMD3 SDHAP3 MEF2D ASB1 CCT3 ZNF14 GDPD2 MIR3651 CC2D2B NFE2 HNRNPUL2 ATP23 LOC441242 LIN7C
SAMD8 NOPCHAP1 NGF CTSA NOC3L UCKL1 SNORD15B GDAP1 ARMCX4 SNORD108 ALKBH5 DHX32 AHNAK2 BTD NSMF MRPL36 NUDT21 PROSER2 KHDRBS3 DDX47 TXNRD2 CHLSN ZDHHC6 NAGPA LOC729668
TAOK2 RBM10 CEP55 BCAR3 MIR935 LOC100505549 UTP6 METAP2 TUBB6 DPH1 KIF9 SNX19 SLC25A16 ERCC3 HTR2C CENPA UTP15 ATP1A2 ZNF266 SS18L1 FIS1 SUMO3 CHMP4C PDCD7 IFT38
ZC3H12A COL22A1 SURF4 SSRP1 MEIG1 MIR103B2 MERTK SELENBP1 FCER1G COLCA1 APOBEC3B FAM114A2 AKR1E2 GALNT4 BTG2 VASN LINC01547 NPTX2 SELENOP PDZRN3 POU4F1 SOX9 CDH10 ZNF197 THEMIS2
MAPKAP1 ZFX MAP3K20 BBX CKLF-CMTM1 PPIF SNORD21 MRPL39 SAFB2 LOC339803 NDUFB9 MTARC2 YLPM1 CCDC51 TMEM14A TTC1 FAM110B USP44 BOP1 ERLIN1 FAM117A AAGAB RASSF5 ABHD13 COMMD2
FBXL2 MED18 MANSC1 ZNF879 ULBP3 MRPL43 COL25A1 THAP7-AS1 TMEM39B PXDNL CDKN1A METTL25 DORIP1 XRCC5 NUSAP1 NOA1 FRMD5 BIRC6 TELO2 PHKB ANAPC16 RABGGTB DENND10P1 KCNQ1OT1 DNAJC16
PCED1A ANKFY1 GNAI3 ARHGEF19 ZYG11B ACBD5 NGFR SLC5A3 CEP135 MACC1 CDCP1 ZNF391 TBCEL TRMT10C L3MBTL2 PANK3 JRK MET LOC100128252 ANO6 ULK1 ELP1 CNOT3 ST6GAL2 KCMF1
FLVCR1 NRARP KLHL18 SNX11 UBR3 LOC646762 LOC100128881 KLF12 SNORA66 STMP1 PBK SCARNA16 SLC35B3 PKMYT1 HARS2 RAB17 RUFY2 ANKRD40 FKTN INTS4 ALG11 HECW1 EIF2S3 TMEM135 NDUFS3
KLF4 ZNF69 SPTBN1 SRP68 VCAN ZNF696 FSIP1 PANK4 PARD6B FAM13A KRABD3 RAD21L1 ZFP82 TMEM53 WASH7P PIAS4 TEFM TSR3 PTGFRN ZNHIT3 PAPSS2 LOC257396 GLYR1 ZW10 GINS1
GPR160 LPAR3 EXOC7 LOC100134713 CDIN1 MED28 IGF2R SAP30BP GEN1 LOC100506994 TRIP4 DDX24 HMOX1 APOBEC3F STK11 SLC30A6 LOC100289341 ATF7IP2 PALD1 GON4L ATP6AP2 OR7E5P HPCAL1 MTRF1 CUL3
CD81 BCL6 AHI1 CHAF1B IFI27L1 SUPT3H SNORA7B S100A10 ERLIN2 SUV39H1 SS18L2 DNAJC1 DMAP1 MVD IGHMBP2 CEBPZ TGFBR1 IFT56 RCOR1 TMC5 CHMP1A NOVA1 DEPDC7 SNORA8 SLAIN2
SIGMAR1 PCNX2 ZNF566 ZNF12 NDUFAF1 SLFN12 SPRY1 CCDC180 UVSSA LRRC47 FPGT-TNNI3K CNIH4 ABCC6P1 SLC35G1 WASHC4 NSMCE2 ABRAXAS2 GLMP HELLS ACSF3 EFNA4
